Organism: Rattus norvegicus
Source: Rat Genome Database disease ontology annotations
Evidence codes: ISO sequence orthology

Genes annotated directly (4):
- Tuba1a (tubulin, alpha 1A): ISO from CTD; ISO from OMIM; ISO from ClinVar PMID:17218254; 1 more
- Tubb2b (tubulin, beta 2B class IIb): ISO from ClinVar PMID:28492532
- Cpap (centrosome assembly and centriole elongation protein): ISO from ClinVar PMID:15793586
- Nkx2-5 (NK2 homeobox 5): ISO from ClinVar PMID:18414213

Disease: lissencephaly 3
A lissencephaly characterized by brain malformations, microcephaly, developmental delay and epilepsy that has material basis in heterozygous mutation in the TUBA1A gene on chromosome 12q13.12.
Identifier: DOID:0112232
Synonyms: LIS3; LISSENCEPHALY DUE TO TUBA1A MUTATION; LISSENCEPHALY TYPE 3; TUBA1A-ASSOCIATED TUBULINOPATHY; TUBA1A-RELATED CONDITION; TUBULINOPATHY-ASSOCIATED DYSGYRIA
Parent terms: is a lissencephaly; is a autosomal dominant disease; is a intellectual disability; is a microcephaly
